# regulation of inflammatory response to wounding

Organism: Canis lupus familiaris
Source: Gene Ontology annotations
Aspect: biological process
Evidence codes: IEA electronic annotation

Any process that modulates the frequency, rate or extent of the inflammatory response to wounding.

Genes annotated directly (1):
- ALOX5 (arachidonate 5-lipoxygenase): involved in, IEA

Further genes annotated to more specific terms (4):
DSG2, EXTL3, IL33, STAT3

Identifier: GO:0106014
Parent terms: is a regulation of inflammatory response; is a regulation of response to wounding
Regulates: regulates inflammatory response to wounding
Child terms with annotated genes: negative regulation of inflammatory response to wounding (4)
